Organism: Homo sapiens
Source: miEAA, NPInter mature

microRNAs (1):
hsa-miR-106a-3p

microRNA set: RP11-267L5.1
